Organism: Homo sapiens
Source: Harmonizome dataset GO Cellular Component Annotations 2023
Set type: cellular component
Association: gene-cellular component associations from curated gene annotations
Measurement: association by literature curation

Genes (19):
APOA1, LCAT, APOL1, APOA2, APOC1, APOC4, APOM, CETP, APOA4, PLTP, APOE, APOA5, APOC2, PLA2G7, APOC3, CLU, HPR, APOH, PON1

Gene set: high-density lipoprotein particle
A lipoprotein particle with a high density (typically 1.063-1.21 g/ml) and a diameter of 5-10 nm that contains APOAs and may contain APOCs and APOE; found in blood and carries lipids from body tissues to the liver as part of the reverse cholesterol transport process. (Gene Ontology, GO_0034364)
Link: http://amigo.geneontology.org/amigo/term/GO:0034364
